Kinase: TNK2 (tyrosine kinase non receptor 2)
Species: Homo sapiens
Database: KEA3, STRING.bind library
Content: physical partners from STRING

Interacting proteins (13):
- AKT1 (AKT serine/threonine kinase 1)
- AR (androgen receptor)
- CDC42 (cell division cycle 42)
- CLTC (clathrin heavy chain)
- CTTN (cortactin)
- EGFR (epidermal growth factor receptor)
- ERBB3 (erb-b2 receptor tyrosine kinase 3)
- FGFR1 (fibroblast growth factor receptor 1)
- FYN (FYN proto-oncogene, Src family tyrosine kinase)
- GRB2 (growth factor receptor bound protein 2)
- LCP2 (lymphocyte cytosolic protein 2)
- SRC (SRC proto-oncogene, non-receptor tyrosine kinase)
- WWOX (WW domain containing oxidoreductase)
